# P-type calcium transporter activity

Organism: Danio rerio
Source: Gene Ontology annotations
Aspect: molecular function
Evidence codes: IBA biological aspect of ancestor; IEA electronic annotation; ISS sequence or structural similarity

Enables the transfer of a solute or solutes from one side of a membrane to the other according to the reaction: ATP + H2O + Ca2+(in) = ADP + phosphate + Ca2+(out).

Genes annotated directly (1):
- atp2a2a (ATPase sarcoplasmic/endoplasmic reticulum Ca2+ transporting 2a): enables, IEA; ISS

Genes annotated directly: enables, IEA (6):
atp2b1a atp2a2b atp2b2 atp2c1 atp2b3b atp2b1b

Genes annotated directly: enables, IEA; IBA (4):
atp2a1l atp2a3 atp2b3a si:dkey-28b4.8

Identifier: GO:0005388
Synonyms: ATP-dependent calcium transmembrane transporter activity; calcium transmembrane transporter activity, phosphorylative mechanism; calcium transporting ATPase activity; calcium-transporting ATPase activity
Parent terms: is a calcium ion transmembrane transporter activity; is a P-type ion transporter activity; is a ATPase-coupled monoatomic cation transmembrane transporter activity
